# tRNA N1-guanine methylation

Organism: Mus musculus
Source: Gene Ontology annotations
Aspect: biological process
Evidence codes: IBA biological aspect of ancestor; ISO sequence orthology

The process whereby a guanine in tRNA is methylated at position N1 of the guanine.

Genes annotated directly (3):
- Trmt10a (tRNA methyltransferase 10A): involved in, IBA; ISO
- Trmt10b (tRNA methyltransferase 10B): involved in, IBA
- Trmt5 (TRM5 tRNA methyltransferase 5): involved in, IBA

Identifier: GO:0002939
Parent terms: is a tRNA methylation
